Organism: Mus musculus
Source: miRecords validated targets

Validated targets (4):
- Nr5a2 (nuclear receptor subfamily 5, group A, member 2): PMID 17916804
- Gnao1 (guanine nucleotide binding protein, alpha O): PMID 17916804
- Nanog (Nanog homeobox): PMID 17916804
- Sox2 (SRY (sex determining region Y)-box 2): PMID 18806776

microRNA: mmu-miR-134
